Organism: Candida albicans SC5314
Source: Candida Genome Database phenotype annotations

Genes whose perturbation gives this phenotype (11):
- BIR1: null, homozygous diploid, classical genetics PMID:34197920
- CAALFM_C208100WA (uncharacterized protein): overexpression, homozygous diploid, classical genetics PMID:27121326
- CAP1 (DNA-binding transcription factor): null, homozygous diploid, classical genetics, amphotericin B (AMB), acetic acid (AA) and hydrogen peroxide, after AMB, AA and H2O2 treatment, more necrotic cells were observed in the mutant compared to wild-t PMID:23517286
- GOA1 (Goa1p): null, homozygous diploid, classical genetics PMID:21398508
- NMA111 (Nma111p): overexpression, homozygous diploid, classical genetics PMID:35534671
- PDE2 (3',5'-cyclic-nucleotide phosphodiesterase): null, homozygous diploid, classical genetics, slightly increased sensitivity to apoptosis-inducing stimuli PMID:16407097
- RAS1 (Ras family GTPase): activation, heterozygous diploid, classical genetics, mutant is hypersensitive to apoptosis-inducing stimuli PMID:16407097
- SLP3: overexpression, homozygous diploid, classical genetics PMID:29389961
- SRR1 (Srr1p): null, homozygous diploid, classical genetics PMID:23584995
- TPS1 (alpha,alpha-trehalose-phosphate synthase (UDP-forming) TPS1): null, homozygous diploid, classical genetics, accelerated apoptosis in response to hydrogen peroxide PMID:21246042
- YBH3: overexpression, homozygous diploid, classical genetics PMID:35534671

Phenotype: apoptosis: increased
An energy-dependent, programmed form of cell death that is characterized by phenotypic markers such as increased levels of reactive oxygen species (often detected via DHE staining), externalization of phosphatidylserine (measured by annexin V staining), and DNA fragmentation (detected using the TUNEL assay). Other processes observed during apoptosis include chromosome condensation and breakdown of mitochondria, including loss of membrane potential and release of cytochrome c. Cells undergoing apoptosis do not lose plasma membrane integrity (measured by propidium iodide staining) until late in the process.
